Gene set: Positive Regulation of Alpha-Beta T Cell Differentiation (GO:0046638)
Species: Homo sapiens
Database: Enrichr library GO Biological Process 2026
Set type: genes annotated to a Gene Ontology biological process
Resource: http://www.geneontology.org/

Genes (14):
CBFB, GLI3, IHH, LILRB4, NCKAP1L, NKAP, PNP, RUNX1, RUNX3, SHH, SOCS1, TGFBR2, TNFSF4, ZBTB7B
